Organism: Homo sapiens
Source: ChEA3 tissue library, cervix
Content: genes co-expressed with the factor in samples of this tissue

Co-expressed genes (300):
CDR2L, RNF126, ZNF628, ABCD1, PLPPR2, ADAMTSL5, CDC34, SOX18, TEAD4, TMUB1, METTL26, ZNRF2P1, REPIN1, MIF, PEMT, NR1H2, DDX54, SLC25A22, FKBP8, B4GALT2, CTU1, SLC25A39, AMH, CCNO, MLF2,
EMC6, MAP1S, TSR3, PYCR1, MAP3K10, MRPL4, CSNK1G2, AKT1S1, CPTP, AC112497.1, ZNF579, FBXL16, MNX1, NICOL1, ORAI1, TRABD, ZNF653, WBP2, IMPDH1, MAP2K7, ARHGDIA, CYBA, TMEM160, EMD, EFNA2,
PRR7, MRPS34, ITPKA, MRPL38, SAC3D1, RP11-80H5.5, RAB40C, MED25, UBE2M, SF3A2, SOX12, RP11-5A19.5, ST6GALNAC4, HYAL3, DDA1, FAM174C, SLC2A4RG, PTBP1, FURIN, SAMD1, STRN4, ATP6V0C, TLX3, OTX1, SCYL1,
SCAF1, DCAF15, CDC42EP1, RTL8A, U2AF2, MRPL12, BORCS6, TRIP6, NSMF, PEX14, MPV17L2, ZNF598, RAVER1, STRA13, ANO8, ATG4D, VKORC1, GJD3, RAB11B, CBX8, PRR12, IRF2BP1, SAP25, MEF2B, PNPLA2,
PCGF2, FBRSL1, IDH3G, MCAT, PWWP2B, HSPBP1, MRPS12, FOXO6, ATN1, ADM5, ZNF296, MLST8, NCLN, DNAAF5, RPL18, SETD1A, PIERCE1, CLDND2, SSBP4, SH2B2, GADD45GIP1, PDXP, BBLN, LMAN2, BARX1,
INO80E, FBXL15, ALG3, TCF3, PFN1, DOHH, ZIC2, CCDC124, NOC4L, PDE6G, RNF44, C19orf73, AMHR2, CTXN1, POMGNT2, REXO1, CAMSAP3, IQSEC2, CBX4, C6orf136, COPE, CRIP1, SIX2, SDF2L1, ANKRD13B,
MRPL41, TUFM, KLF16, PTPN23, BTBD2, GRIN2D, ENDOG, SIX5, FSCN1, SCAND1, SAMD10, LDHD, YIPF2, ZNF524, NFKBIL1, PRR14, CARM1, SNRNP70, GRIN1, TRAF7, RTN4R, CBX2, NRGN, LRRC26, DVL1,
ISL2, SELENOO, FCHO1, ADAT3, DRD4, ROGDI, PELP1, TMEM259, NACC1, HSD17B1P1, ZNF837, NLRX1, RTN4RL2, STX10, MPG, GRINA, ZNF768, TLE5, LAGE3, C1QL1, TESK1, FAM222A, FAM131C, SLC10A3, SLC25A6,
CACTIN, PCSK4, CALY, RPL36, MBD6, SAPCD2, XAB2, PTOV1, ALKBH7, CCDC116, PIH1D1, HEY2, UNC119, INO80B, CCDC102A, EXOSC4, ZNF787, DOT1L, CTDNEP1, ENTREP3, NPRL3, B4GALT3, AUP1, TTLL12, GDPD3,
CHERP, TAF6, CAMK2N2, MRPL34, DUSP9, CCER2, ERF, PGP, PAQR4, YIF1B, LHPP, KREMEN2, GORASP1, USF2, SDF4, FAM171A2, AC006011.4, HMG20B, TWF2, MMP15, POLR2E, ZGLP1, HOXC13, MRPL23, DCXR,
DEAF1, UBE2O, ZNF865, EPOP, ACD, ZNF213, MPND, BGLAP, C1QTNF12, TNK1, PIK3R2, RPL8, ASPHD1, RTL8C, PRMT1, PDF, CKB, MADCAM1, CCDC61, SGTA, DMTN, JOSD2, NHERF1, CYB5R3, TAB1,
THAP4, TMCC2, GALK1, TTC9B, RPUSD1, RBM42, AXIN1, AGAP3, SRM, POLR2L, MRPS2, CDIP1, RAD23A, SPATC1L, CLPP, DDX41, GCAT, TCEA2, TRAP1, GJC2, SSTR5, NME4, ATP5MF-PTCD1, CASKIN2, SDHAF1

Transcription factor: NR2F6 (nuclear receptor subfamily 2 group F member 6)
